MYF6 (myogenic factor 6)
Homo sapiens, GTRD 20.06

Method: at least one ChIP-seq meta-cluster of the factor in the promoter, -1000 to +100 bp from the transcription start site

Bound genes (22):
ISLR, WSB2, ENSG00000272438, HIBADH, RNA5SP378, PCGF3, ELP3, LRRC27, ENSG00000259132, PLA2G6, LOC124900360, SP2, AJUBA, ZNF718, FANCG, ENSG00000264920, LOC124904701, FLAD1, CCDC187, CHRNA4, ENSG00000262352, ENSG00000274446
